ferroptosis
Rattus norvegicus, Gene Ontology annotations

A programmed cell death characterized morphologically by the presence of smaller than normal mitochondria with condensed mitochondrial membrane densities, reduction or vanishing of mitochondria crista, and outer mitochondrial membrane rupture. Activation of mitochondrial voltage-dependent anion channels and mitogen-activated protein kinases, upregulation of endoplasmic reticulum stress, and inhibition of cystine/glutamate antiporter are involved in the induction of ferroptosis. This process is characterized by the accumulation of lipid peroxidation products and lethal reactive oxygen species (ROS) derived from iron metabolism. Glutathione peroxidase 4 (GPX4), heat shock protein beta-1, and nuclear factor erythroid 2-related factor 2 function as negative regulators of ferroptosis by limiting ROS production and reducing cellular iron uptake, respectively. In contrast, NADPH oxidase and p53 act as positive regulators of ferroptosis by promotion of ROS production and inhibition of expression of SLC7A11 (a specific light-chain subunit of the cystine/glutamate antiporter), respectively. Misregulated ferroptosis has been implicated in multiple physiological and pathological processes.

Identifier: GO:0097707
Parent terms: is a programmed cell death
Aspect: biological process
Evidence codes: IEP expression pattern; IMP mutant phenotype; ISO sequence orthology; ISS sequence or structural similarity

Genes annotated directly (5):
- Gpx4 (glutathione peroxidase 4): involved in, IEP PMID:34781030
- Prnp (prion protein): involved in, IEP PMID:34781030
- Ireb2 (iron responsive element binding protein 2): involved in, IMP PMID:35720183
- Ninj1 (ninjurin 1): involved in, ISS; ISO
- Acsl3 (acyl-CoA synthetase long-chain family member 3): involved in, IEP PMID:34781030
